# Luxation of lens

Organism: Homo sapiens
Source: DisGeNET, all sources
Class: Anatomical Abnormality

Score 0.1 to 0.3 (4):
COL11A1, MOCS1, MOCS2, C12orf57

Score below 0.1, mostly text-mined (3):
- FBN1 (fibrillin 1)
- LTBP2 (latent transforming growth factor beta binding protein 2)
- ADAMTS17 (ADAM metallopeptidase with thrombospondin type 1 motif 17)

UMLS: C1827700
